GPRC5A
Homo sapiens, Harmonizome dataset Pathway Commons Protein-Protein Interactions

G protein-coupled receptor, class C, group 5, member A. This gene encodes a member of the type 3 G protein-coupling receptor family, characterized by the signature 7-transmembrane domain motif. The encoded protein may be involved in interaction between retinoid acid and G protein signalling pathways. Retinoic acid plays a critical role in development, cellular growth, and differentiation. This gene may play a role in embryonic development and epithelial cell differentiation. [provided by RefSeq, Jul 2008] (NCBI Entrez Gene Database, 9052)

Link: http://www.ncbi.nlm.nih.gov/gene/9052
Set type: interacting protein
Association: protein-protein associations from low-throughput or high-throughput protein-protein interaction data
Measurement: association by data aggregation

Genes (1117):
AAK1, ABCD3, ABCG2, ABI1, ABR, ACACA, ACAP2, ACOT11, ACOT8, ACOX1, ACSF2, ACTL6A, ACTN4, ADAM10, ADRM1, AGK, AGRN, AHNAK, AIDA, AIMP1, AIMP2, AKT1S1, ALB, ALDH18A1, ALDH3A2,
ALPP, ALYREF, ANAPC7, ANKFY1, ANKRD11, ANP32A, ANXA1, ANXA11, ANXA2, ANXA3, ANXA4, ANXA5, ANXA6, ANXA7, ANXA9, AP1G1, AP1M2, AP1S1, AP2A1, AP2A2, AP2B1, AP2M1, AP3B1, AP3D1, AP3M1,
AP3S1, APOB, APPL2, ARAF, ARAP1, ARAP3, ARCN1, ARF1, ARF4, ARF6, ARFGEF1, ARFGEF2, ARFRP1, ARG1, ARHGAP1, ARHGAP17, ARHGAP18, ARHGAP35, ARHGAP8, ARHGEF1, ARHGEF10L, ARHGEF2, ARHGEF26, ARL1, ARL15,
ARL2, ARL5A, ARL6IP1, ARL8A, ARL8B, ASAH1, ASPSCR1, ATG3, ATG5, ATG7, ATM, ATP2A2, ATP5F1A, ATP5F1B, ATP6V0C, ATP6V0D1, ATP6V1A, ATP6V1B2, ATP6V1C1, ATP6V1C2, ATP6V1D, ATP6V1E1, ATP6V1G1, ATP6V1H, ATR,
AURKA, AURKB, AZI2, BAIAP2, BAZ1A, BAZ1B, BCAP29, BCAP31, BCCIP, BET1, BIN1, BLOC1S1, BLOC1S2, BLOC1S4, BLOC1S5, BLOC1S6, BMP2K, BNIP1, CAB39, CACYBP, CAD, CADPS2, CALCOCO2, CALM1, CALR,
CAMK1D, CAMK2D, CAMK2G, CAMKK2, CANX, CAPRIN1, CASK, CAT, CAVIN1, CCDC50, CCND1, CCNT1, CCT2, CCT3, CCT4, CCT6A, CCT7, CDC23, CDC42, CDC42BPB, CDC42BPG, CDC42SE2, CDC5L, CDIPT, CDK1,
CDK11A, CDK3, CDK4, CDK5, CENPV, CFL1, CHD3, CHD4, CHEK1, CHLSN, CHMP1A, CHMP1B, CHMP2A, CHMP5, CHMP6, CHP1, CIB1, CISD2, CKAP4, CKAP5, CLASP2, CLCN7, CLN5, CLPB, CLTA,
CLTC, CNN2, CNPY3, COG3, COG4, COG5, COL8A1, COMMD3, COPA, COPB1, COPB2, COPE, COPG1, COPZ1, CPLX1, CPM, CPNE1, CPNE3, CSE1L, CSNK1A1, CSNK1D, CSNK2A1, CSNK2A2, CTNNB1, CTNND1,
CTSA, CUX1, DARS1, DCD, DCTN2, DCTN3, DDB1, DDOST, DDR1, DDX20, DDX21, DDX5, DGKK, DGKQ, DHX15, DHX9, DIAPH1, DIDO1, DLAT, DLST, DNAJC10, DNAJC13, DNM1L, DNM2, DNMBP,
DOCK1, DOCK5, DOCK6, DOP1B, DSC1, DSG1, DSG2, DSP, DST, DTNBP1, DUSP3, DYNC1H1, DYNC1I2, DYNC1LI1, DYNC1LI2, DYNLL1, DYNLRB1, ECPAS, ECSIT, EEA1, EEF1D, EEF1G, EEF2, EFTUD2, EGFR,
EHD1, EHD4, EIF2B1, EIF2B2, EIF2B3, EIF2B4, EIF2B5, EIF2D, EIF3A, EIF3B, EIF3C, EIF3D, EIF3E, EIF3F, EIF3G, EIF3H, EIF3I, EIF3L, EIF4A1, EIF4G1, ELAVL1, ELMO3, ENO1, EPB41L2, EPB41L5,
EPHA2, EPHB2, EPPK1, EPRS1, EPS8, EPS8L2, EPS8L3, ERBB3, ERBIN, ERGIC1, ERGIC2, ERGIC3, ERLIN1, ERLIN2, EWSR1, EXOC1, EXOC2, EXOC3, EXOC4, EXOC5, EXOC6, EXOC7, EXOC8, EXOSC10, EXPH5,
EZR, FAM120A, FASN, FBXO22, FER, FERMT1, FGD3, FGD4, FIG4, FLG2, FLII, FLNA, FLNB, FLOT1, FLOT2, FNBP1L, FOLR1, FRMPD3, FUS, FYN, GAA, GADD45GIP1, GAK, GALC, GANAB,
GAPDH, GAPVD1, GBA1, GBF1, GCN1, GDI2, GEMIN4, GEMIN5, GIGYF2, GLYR1, GM2A, GNA11, GNAI1, GNAI2, GNAI3, GNAQ, GNAS, GNB1, GNB2, GNB4, GNG12, GNL3, GOLGA2, GOLGA7, GOLGB1,
GOLIM4, GOLPH3, GOLPH3L, GOLT1B, GOPC, GOSR1, GOSR2, GRB2, GRIPAP1, GRTP1, GRWD1, GSK3A, GSK3B, GSN, GTF2F2, GTF2I, GTPBP1, GYS1, H1-1, H4C6, HACD3, HAUS1, HAUS3, HAX1, HCFC1,
HDAC1, HDAC6, HEBP1, HGS, HIP1, HIP1R, HLA-B, HLA-C, HMGB1, HNRNPA1, HNRNPA2B1, HNRNPA3, HNRNPAB, HNRNPC, HNRNPCL1, HNRNPD, HNRNPDL, HNRNPF, HNRNPH1, HNRNPK, HNRNPL, HNRNPM, HNRNPR, HNRNPU, HNRNPUL1,
HNRNPUL2, HOOK1, HOOK2, HRNR, HSD17B4, HSP90AA1, HSP90AB1, HSP90B1, HSPA1B, HSPA4, HSPA5, HSPA8, HSPA9, HSPB1, HSPD1, HSPH1, HTATSF1, HTT, IARS1, IDS, IGF2BP1, IGF2BP3, IKBKE, ILF2, ILF3,
ILK, ILKAP, IPCEF1, IPO7, IQGAP1, IQGAP2, IQGAP3, IRF9, IST1, ITGB4, ITPK1, JAK1, JUP, KARS1, KHDRBS1, KIF11, KIF1A, KIF20B, KIF2A, KIF4A, KIF5B, KIFC1, KLB, KLC1, KLC2,
KLC4, KNTC1, KPNB1, KRT1, KRT10, KRT13, KRT14, KRT15, KRT16, KRT17, KRT18, KRT19, KRT2, KRT4, KRT5, KRT6A, KRT6B, KRT7, KRT73, KRT77, KRT78, KRT8, KRT80, KRT9, KTN1,
LAMB2, LAMP1, LAMP2, LAMTOR3, LANCL1, LARP1, LARP4B, LARS1, LEMD3, LGALS1, LGALS3BP, LGMN, LGR5, LIMA1, LIN7C, LMNA, LMO7, LRBA, LRCH4, LRP10, LSG1, LYN, LYPD3, LYZ, MAD2L1,
MAP1B, MAP1S, MAP2K2, MAP2K3, MAP2K4, MAP3K11, MAPK1, MAPK13, MAPK14, MAPK3, MAPK7, MAPK8, MAPK8IP3, MAPKAPK2, MAPKAPK3, MAPRE1, MARK1, MARK2, MARK3, MARK4, MARS1, MATR3, MCM2, MDN1, MELK,
MET, MISP, MLEC, MOB1B, MON2, MOSPD2, MPV17, MRE11, MSH6, MTOR, MTREX, MVB12A, MVP, MYBBP1A, MYH9, MYL6, MYO6, MYO7B, MYOF, NAAA, NAGLU, NAP1L1, NAPA, NAPG, NAT10,
NCAPG, NCSTN, NEDD1, NEK6, NEK9, NEU1, NEXN, NF1, NF2, NIBAN2, NIP7, NKIRAS2, NOLC1, NONO, NOP2, NPM1, NQO2, NRAS, NRBP1, NSF, NSMCE3, NSUN2, NUAK1, NUCLEOLIN, NUDC,
NUMA1, NUP50, OSBP, OSBPL10, OSBPL11, OSBPL3, OSBPL8, OXSR1, PABPC1, PABPC4, PACSIN2, PACSIN3, PCTP, PCYOX1, PDCD4, PDCD6, PDCD6IP, PDHB, PDIA4, PDPK1, PDS5A, PDS5B, PDZD8, PFKP, PGAM5,
PHB1, PHB2, PHLDA2, PHLDA3, PICK1, PIGK, PIK3C2B, PIK3R1, PIK3R4, PIM1, PIN1, PITPNA, PITPNB, PITPNM1, PKM, PKN1, PKN2, PLA2G4A, PLA2G4B, PLEC, PLEK2, PLEKHA1, PLEKHA2, PLEKHA5, PLEKHA7,
PLEKHF2, PLEKHG3, PLEKHH1, PLIN3, PLS1, PMF1, POLR1A, POLR1C, PPIA, PPL, PPM1A, PPM1B, PPP1CA, PPP1CB, PPP1R12A, PPP1R7, PPP1R9B, PPP2CA, PPP2R1B, PPP2R2A, PPP4R3A, PPP5C, PPT1, PRAF2, PRDX1,
PRKAA1, PRKAA2, PRKAB1, PRKAB2, PRKACA, PRKAG1, PRKAG2, PRKAR2A, PRKCA, PRKCD, PRKCSH, PRKDC, PRMT1, PRPF19, PRPF4, PRPF6, PRPF8, PSAP, PSEN1, PSMA2, PSMA4, PSMA6, PSMA7, PSMB1, PSMB4,
PSMC1, PSMC2, PSMC3, PSMC4, PSMC5, PSMC6, PSMD1, PSMD11, PSMD12, PSMD13, PSMD2, PSMD3, PSMD4, PTBP1, PTK2, PTK2B, PTP4A1, PTPN1, PTPN6, PTPN9, PUF60, QARS, RAB10, RAB11B, RAB13,
RAB14, RAB17, RAB18, RAB19, RAB1A, RAB1B, RAB20, RAB21, RAB23, RAB25, RAB2A, RAB33B, RAB35, RAB3GAP1, RAB3GAP2, RAB43, RAB5A, RAB5B, RAB5C, RAB6A, RAB7A, RAB8A, RAB9A, RABAC1, RABEP1,
RABL2A, RABL3, RABL6, RAC1, RACGAP1, RACK1, RAD50, RALA, RALB, RAN, RANBP1, RANBP17, RANBP2, RANGAP1, RAP1A, RAP1GDS1, RAP2B, RAPGEF4, RARS1, RASL11A, RB1, RBBP7, RBMX, RBX1, REPS1,
RHEB, RHOA, RHOF, RHOG, RHOT1, RHOT2, RIC8A, RIF1, RIMS1, RIN1, RINT1, RMND1, ROCK1, RPL10, RPL10A, RPL11, RPL12, RPL13, RPL13A, RPL14, RPL15, RPL17, RPL18, RPL18A, RPL19,
RPL22, RPL23, RPL23A, RPL24, RPL27, RPL27A, RPL3, RPL30, RPL31, RPL35A, RPL37A, RPL4, RPL5, RPL6, RPL7, RPL7A, RPL8, RPLP0, RPLP1, RPN1, RPN2, RPS10, RPS11, RPS12, RPS13,
RPS14, RPS15A, RPS16, RPS18, RPS19, RPS2, RPS20, RPS21, RPS23, RPS24, RPS25, RPS26, RPS27, RPS28, RPS29, RPS3, RPS3A, RPS4X, RPS5, RPS6, RPS6KA1, RPS6KA3, RPS6KA4, RPS6KA5, RPS6KA6,
RPS7, RPS8, RPS9, RPSA, RRAS, RRAS2, RRBP1, RSF1, RSU1, RTN3, RTN4RL2, RUFY1, RUVBL1, RUVBL2, S100A8, S100A9, SACK1H, SACM1L, SAR1A, SCAMP1, SCAMP2, SCAMP3, SCAMP4, SCARB2, SCFD1,
SCFD2, SCP2, SCYL1, SDF4, SEC22B, SEC23A, SEC31A, SEC61A1, SEC61B, SEC61G, SEL1L, SELENBP1, SEPTIN10, SEPTIN11, SEPTIN14, SEPTIN2, SEPTIN7, SEPTIN8, SEPTIN9, SERBP1, SERPINB12, SF3A1, SF3B1, SF3B2, SF3B3,
SF3B4, SFPQ, SFT2D2, SFT2D3, SGK3, SGPL1, SH2D3A, SH3BP1, SH3GL2, SH3GLB1, SH3GLB2, SHB, SHD, SIGMAR1, SIK2, SIK3, SKP1, SLC25A3, SLC25A33, SLC30A9, SMAD2, SMAD4, SMARCA4, SMC1A, SMC2,
SMC3, SMC4, SNAP23, SNAP29, SNAPIN, SNF8, SNPH, SNRNP200, SNRNP40, SNRPA1, SNRPB2, SNRPD2, SNRPD3, SNRPE, SNTB2, SNX1, SNX12, SNX13, SNX14, SNX15, SNX17, SNX2, SNX27, SNX3, SNX4,
SNX5, SNX6, SNX7, SNX8, SNX9, SPC25, SPECC1, SPECC1L, SPR, SPTAN1, SPTBN1, SQSTM1, SRP14, SRP9, SRPK1, STAG1, STAM, STAMBPL1, STARD10, STARD5, STARD7, STAT1, STAT3, STAT5A, STAT5B,
STAT6, STAU1, STEAP3, STK10, STK3, STK33, STK38, STK39, STK4, STOM, STOML2, STRAP, STX12, STX16, STX17, STX18, STX3, STX4, STX5, STX7, STXBP2, STXBP3, SUB1, SURF4, SVIL,
SWAP70, SYK, SYNCRIP, SYNE2, SYNJ2BP, TAGLN2, TANK, TAOK1, TAOK3, TAP1, TAP2, TBC1D1, TBC1D10B, TBC1D15, TBC1D17, TBC1D4, TBC1D9B, TBK1, TBKBP1, TCP1, TEC, TELO2, TFG, TFRC, TGFBRAP1,
TGM3, THOC2, TJP1, TJP2, TLN1, TLN2, TM9SF1, TMED1, TMED10, TMED2, TMED9, TMOD3, TNFAIP8, TNIK, TNK1, TNK2, TNPO1, TOM1, TP53BP1, TP53BP2, TPR, TPX2, TRAPPC3, TRAPPC4, TRAPPC5,
TRIM24, TRIM28, TRIM69, TRRAP, TSC1, TSG101, TTC19, TTI1, TTN, TUBA1B, TUBA1C, TUBA4A, TUBB, TUBB3, TUBB4B, TUBGCP2, TXLNA, TXLNG, UBA52, UBC, UCHL3, UHRF1, ULK3, UNC93B1, UPF1,
URGCP, USE1, USH1C, USO1, USP8, USP9X, UTRN, VAC14, VAMP3, VAMP7, VAMP8, VAPA, VAPB, VASP, VAV2, VCP, VIPAS39, VPS11, VPS16, VPS18, VPS25, VPS26A, VPS28, VPS29, VPS33A,
VPS33B, VPS35, VPS36, VPS37B, VPS39, VPS45, VPS4A, VPS4B, VPS51, VPS52, VRK1, VTA1, VTI1A, WASF2, WASH2P, WASHC2A, WASHC4, WASHC5, WASL, WDFY1, WDFY3, WLS, XPO1, XPO4, XPO7,
XPOT, XRCC6, XRN2, YBEY, YBX1, YIF1A, YKT6, YWHAE, YWHAG, YWHAQ, YWHAZ, ZFPL1, ZFYVE1, ZNF326, ZW10, ZWILCH, ZWINT
